Organism: Homo sapiens
Source: Gene Ontology annotations
Aspect: biological process
Evidence codes: IBA biological aspect of ancestor; IEA electronic annotation; IMP mutant phenotype; ISS sequence or structural similarity; NAS non-traceable author statement

Genes annotated directly (5):
- GNRH1 (gonadotropin releasing hormone 1): involved in, IEA
- SIX4 (SIX homeobox 4): involved in, ISS; IEA
- DMRT1 (doublesex and mab-3 related transcription factor 1): involved in, ISS; IEA
- NR5A1 (nuclear receptor subfamily 5 group A member 1): involved in, IMP PMID:10369247
- SRY (sex determining region Y): involved in, NAS PMID:1695712; IEA; IBA

Further genes annotated to more specific terms (1):
SOX9

GO term: male sex determination
The specification of male sex of an individual organism.
Identifier: GO:0030238
Parent terms: is a sex determination; part of multicellular organism development
Child terms with annotated genes: male germ-line sex determination (1)
